Organism: Homo sapiens
Source: Gene Ontology annotations
Aspect: biological process
Evidence codes: IBA biological aspect of ancestor; IEA electronic annotation; ISS sequence or structural similarity

Genes annotated directly (2):
- ALPL (alkaline phosphatase, biomineralization associated): involved in, ISS; IEA
- GDE1 (glycerophosphodiester phosphodiesterase 1): involved in, ISS; IBA; IEA

GO term: ethanolamine metabolic process
The chemical reactions and pathways involving ethanolamine (2-aminoethanol), an important water-soluble base of phospholipid (phosphatidylethanolamine).
Identifier: GO:0006580
Synonyms: ethanolamine metabolism
Parent terms: is a amine metabolic process; is a primary alcohol metabolic process
